# WAY-225408

Organism: Homo sapiens
Source: Probes & Drugs

Targets (15):
- ALDH1A1 (aldehyde dehydrogenase 1 family member A1): biochemical pActivity 4.55
- ALOX15 (arachidonate 15-lipoxygenase): biochemical pActivity 4.6
- FFP: biochemical pActivity 4.75
- HPGD (15-hydroxyprostaglandin dehydrogenase): biochemical pActivity 4.65
- HSD17B10 (hydroxysteroid 17-beta dehydrogenase 10): biochemical pActivity 4.7
- HTT (huntingtin): biochemical pActivity 4.95
- KMT2A (lysine methyltransferase 2A): biochemical pActivity 4.8
- MAPT (microtubule associated protein tau): biochemical pActivity 4.55
- MEN1 (menin 1): biochemical pActivity 4.8
- NPY1R (neuropeptide Y receptor Y1): biochemical pActivity 5.15
- NPY2R (neuropeptide Y receptor Y2): cellular pActivity 5.23
- POLB (DNA polymerase beta): biochemical pActivity 4.5
- RORC (RAR related orphan receptor C): biochemical pActivity 4.68
- TSHR (thyroid stimulating hormone receptor): biochemical pActivity 4.4
- WRN (WRN RecQ like helicase): biochemical pActivity 8.0
